Gene list: aspm
Organism: Homo sapiens
Source: Harmonizome dataset GeneRIF Biological Term Annotations
Set type: biological term
Association: gene-biological term associations from literature-supported statements describing functions of genes
Measurement: association by literature curation
asp (abnormal spindle) homolog, microcephaly associated (Drosophila). This gene is the human ortholog of the Drosophila melanogaster 'abnormal spindle' gene (asp), which is essential for normal mitotic spindle function in embryonic neuroblasts. Studies in mouse also suggest a role of this gene in mitotic spindle regulation, with a preferential role in regulating neurogenesis. Mutations in this gene are associated with microcephaly primary type 5. Multiple transcript variants encoding different isoforms have been found for this gene.[provided by RefSeq, May 2011] (NCBI Entrez Gene Database, 259266)

Genes (9):
ASPM, BRCA1, CDK5RAP2, CIT, CPAP, EIF2AK2, MAPK14, MCPH1, UBE3A
